Compounds and their targets, DGIdb
Organism: Homo sapiens

Pyrrolo[2,3-d]pyrimidine derivative 4: NTRK2 (TTD); NTRK3 (TTD); NTRK1 (TTD)
LAROTRECTINIB SULFATE: NTRK2 (inhibitor; ChEMBL); NTRK3 (inhibitor; ChEMBL); NTRK1 (inhibitor; ChEMBL)
GNF-5837: NTRK2 (inhibitor; GuideToPharmacology); NTRK1 (inhibitor; GuideToPharmacology); NTRK3 (inhibitor; GuideToPharmacology)
ALK/TRK INHIBITOR TSR-011: NTRK3 (CIViC); ALK (inhibitor; MyCancerGenome, TTD)
NEUROTROPHIN-3: NTRK3 (GuideToPharmacology); NGFR (GuideToPharmacology)
AZD-7451: NTRK3 (inhibitor; ChEMBL); NTRK2 (inhibitor; ChEMBL); NTRK1 (inhibitor; ChEMBL)
TCMDC-123851: NTSR1 (DTC); IDH1 (DTC)
KH28: NTSR1 (agonist; GuideToPharmacology)
LARGE NEUROTENSIN: NTSR1 (agonist; GuideToPharmacology)
LARGE NEUROMEDIN N: NTSR1 (agonist; GuideToPharmacology)
THR10CONTULAKIN-G: NTSR1 (agonist; GuideToPharmacology)
CONTULAKIN-G: NTSR1 (agonist; GuideToPharmacology)
JMV431: NTSR1 (agonist; GuideToPharmacology); NTSR2 (agonist; GuideToPharmacology)
JMV458: NTSR1 (agonist; GuideToPharmacology); NTSR2 (agonist; GuideToPharmacology)
MECLINERTANT: NTSR1 (inhibitor; ChEMBL, GuideToPharmacology, TTD); NTSR2 (agonist; GuideToPharmacology)
SR142948A: NTSR1 (inhibitor; GuideToPharmacology)
JMV457: NTSR2 (agonist; GuideToPharmacology); NTSR1 (agonist; GuideToPharmacology)
NEUROTENSIN: NTSR2 (agonist; GuideToPharmacology); NTSR1 (agonist; GuideToPharmacology)
JMV2004: NTSR2 (agonist; GuideToPharmacology); NTSR1 (agonist; GuideToPharmacology)
HTH-01-015: NUAK1 (inhibitor; GuideToPharmacology)
HTH-02-006: NUAK2 (inhibitor; GuideToPharmacology); NUAK1 (inhibitor; GuideToPharmacology)
WZ4003: NUAK2 (inhibitor; GuideToPharmacology); NUAK1 (inhibitor; GuideToPharmacology)
REMDESIVIR: NUCB1 (TTD)
KML110: NUCB1 (inhibitor; GuideToPharmacology)
MJN228: NUCB1 (inhibitor; GuideToPharmacology)
8-oxo-dGTP: NUDT1 (PharmGKB)
NUDT7-COV-1: NUDT7 (inhibitor; GuideToPharmacology)
GABACULINE: OAT (DTC)
CLEVUDINE: OCA2 (inhibitor; ChEMBL)
LB80380: OCA2 (inhibitor; ChEMBL)
VALTORCITABINE: OCA2 (inhibitor; ChEMBL)
ENTECAVIR ANHYDROUS: OCA2 (inhibitor; ChEMBL)
TELBIVUDINE: OCA2 (inhibitor; ChEMBL)
PRADEFOVIR MESYLATE: OCA2 (inhibitor; ChEMBL)
ADEFOVIR: OCA2 (inhibitor; ChEMBL); ABCC4 (NCI)
ELVUCITABINE: OCA2 (inhibitor; ChEMBL); ERVW-4 (inhibitor; ChEMBL)
EFLORNITHINE HYDROCHLORIDE: ODC1 (inhibitor; ChEMBL)
APA: ODC1 (inhibitor; GuideToPharmacology)
LY3372689: OGA (inhibitor; GuideToPharmacology)
THIAMET-G: OGA (inhibitor; GuideToPharmacology)
